GO0031016 pancreas development
Mus musculus, miEAA, miRWalk GO mature

microRNAs (19):
- mmu-let-7b-5p
- mmu-miR-124-3p
- mmu-miR-15a-5p
- mmu-miR-17-5p
- mmu-miR-181a-5p
- mmu-miR-18a-5p
- mmu-miR-190a-5p
- mmu-miR-200a-3p
- mmu-miR-218-5p
- mmu-miR-23b-3p
- mmu-miR-31-5p
- mmu-miR-324-3p
- mmu-miR-425-5p
- mmu-miR-455-3p
- mmu-miR-495-3p
- mmu-miR-503-5p
- mmu-miR-758-3p
- mmu-miR-7b-5p
- mmu-miR-9-5p
